Term: plasma cell
Species: Rattus norvegicus
Database: TISSUES (Jensen lab), knowledge channel; confidence from 1 to 5
Description: A terminally differentiated cell of the B lymphocyte lineage that produces antibodies; plasma cells are oval or round with extensive rough endoplasmic reticulum, a well-developed Golgi apparatus, and a round nucleus having a characteristic cartwheel heterochromatin pattern.
Identifier: BTO:0000392
Parent terms: part of bone marrow; part of bone marrow cell
Aspect: BrendaTissueOBO

Genes annotated directly (1):
- Alb (albumin): confidence 4, UniProtKB-RC
